Gene list: PMC5678157-41598 2017 15347 MOESM7 ESM.xls-hESCs Vs HFs up-Unnamed 0
Species: Homo sapiens
Database: Enrichr library Rummagene signatures
Study: PMC5678157
Set type: gene sets mined from supplementary tables of open-access papers
Resource: https://rummagene.com/

Labelled up (304):
TERF2, EHMT2, TOMM40, POLR1C, RPA1, EP300, MCCC2, RANBP2, NUP93, TBP, RBBP7, RFC2, LSM6, SNRPA, KIF20A, POLR2E, CTNNBL1, NUP214, PRKDC, ISY1-RAB43, DDX23, NUMA1, RNMT, SMC3, POLRMT,
POLD3, EIF4A3, POLR2H, SF3B6, RAD50, CWC15, SLC12A7, SUPT16H, PNPT1, ALDH6A1, CYC1, JMJD1C, LSM3, GTF3C4, SNRNP40, BANF1, NUDT21, PRODH, SYNE2, CKS1B, PQBP1, CBX3, SMNDC1, XRCC1, RBBP4,
TIMM50, NUP35, RBM17, POLA2, ACO2, SF3B5, U2AF2, PRPF19, LIG1, POLR2B, SLC2A14, EXOSC9, TPR, SNRPD1, DDX42, INCENP, CPSF1, POLR2A, NUP210, POLA1, RCC1, POLR3A, CCAR1, TIMM10B, XRCC5,
NUP107, EFTUD2, EXOSC7, SNRPC, AAAS, MRE11, TUBA4A, SLC4A7, SNU13, NUP153, SART1, SNRPD3, NPM1, CSTF3, PIPOX, PABPN1, ARG2, TIMM13, SMN2, SLC25A4, RSF1, NUP50, RAE1, SNRPE, HNRNPCL4,
HNRNPU, XRCC6, AKAP1, FXN, RPA2, DHX15, RNASEH2A, CPSF3, CNOT11, CPT2, SLC7A3, DIDO1, DHX9, KDM1A, POLR1E, LMNB1, HMGCS1, HNRNPA1L2, NCBP1, CBX5, RNPS1, PCM1, EXOSC5, EXOSC6, HMGA1,
HNRNPUL1, MTREX, CDCA8, NME3, RBM5, SLC2A3, SRRM1, SUGP1, MCM7, HNRNPA0, SNW1, LSM4, BLM, DHX8, LSM7, SF3A3, CKB, HNRNPK, KPNA2, PRKAR2B, PTBP1, HNRNPL, SRSF9, RFC4, U2AF1,
PRPF38A, SUPT5H, POLR2C, CLNS1A, DDX20, SMARCA5, HADH, SMN1, ORC3, PRIM2, ORC2, GTF3C2, HNRNPA1, FLNB, WBP11, SNRNP200, APEX1, KIF22, SF3A1, HNRNPD, NUP62, GTF3C3, POLR3D, ACIN1, PRPF4,
UBTF, SF3A2, HNRNPCL2, TRA2A, SNRNP70, ATP5F1B, HNRNPA2B1, SNRPB2, THOC1, SRSF3, PHF5A, RAD21, SLC25A13, SRSF4, CKMT1B, SAMM50, KIFC1, CSTF2, SRSF11, MAGOH, ATP5F1A, RBM25, LSM2, EXOSC10, HDAC2,
GCDH, TIMM44, PARN, PRPF6, SRSF1, HNRNPC, FUS, NUP88, HNRNPA3, THOC3, HSPA9, DDB1, MPG, PRPF8, CKMT1A, CCNB2, SMC1A, U2SURP, SF3B1, TIMM8A, POLR2L, HNRNPR, MCM6, PNP, PLK1,
SSRP1, MCM2, TRA2B, NUP58, TIMM10, HNRNPF, XPO1, KIF2C, NUP205, ISY1, DUT, POLR1B, SF3B2, ACAA2, CTPS2, DDX5, MCM4, SF3B3, PRPF3, AQR, HNRNPH1, HNRNPA1L3, NUP37, HNRNPM, BCAS2,
SRSF10, MCM3, TIMM9, CPSF7, POLD1, STAG2, SNRPF, SNRPD2, NUP54, DBT, TAF4, NUP43, TAF10, SEH1L, RCC2, HNRNPCL1, SIN3A, PCBP1, PPIL1, AASS, METTL3, SNRPA1, TOMM22, SLC2A1, NUP155,
XAB2, RBMX, HSPD1, TFAM, FEN1, CPSF2, ALDH1B1, EXOSC4, ALDH3A2, PSIP1, CSTF1, TCEA1, TAF5, SRSF8, CCNB1, AUH, ALDH7A1, SNRPB, PAPOLA, NUP133, TCERG1, GTF2E2, KIF11, RPA3, CAD,
POLB, CENPU, RFC1, H2AX
